Gene list: alpha-actinin binding (GO:0051393)
Species: Danio rerio
Database: FishEnrichr library GO Molecular Function 2018
Set type: genes annotated to a Gene Ontology molecular function

Genes (19):
- alpk3a (alpha kinase 3a)
- hmcn2 (hemicentin 2)
- igfn1
- mybpc1 (myosin binding protein C1)
- mybpc2a (myosin binding protein Ca)
- mybpc2b (myosin binding protein Cb)
- mybpc3 (myosin binding protein C3)
- mybpha (myosin binding protein Ha)
- mybphb (myosin binding protein Hb)
- mylka (myosin, light chain kinase a)
- mylkb (myosin light chain kinase b)
- myom1a (myomesin 1a (skelemin))
- myom1b (myomesin 1b)
- myom2a (myomesin 2a)
- myom2b (myomesin 2b)
- myom3 (myomesin 3)
- obsl1a (obscurin like cytoskeletal adaptor 1a)
- obsl1b (obscurin like cytoskeletal adaptor 1b)
- ttn.2 (titin, tandem duplicate 2)
